tremors
Mus musculus, Mouse Genome Informatics, Mammalian Phenotype annotations of single-gene genotypes

repetitive, cyclical movements of the body or a body part; usually involuntary, but can also manifest in response to an attempt at movement

Identifier: MP:0000745
Synonyms: quivering; shaking; trembling; tremor
Parent terms: is a abnormal involuntary movement

Genes whose perturbation gives this phenotype (427):
- Aars1: Aars1<sti>/Aars1<sti> PMID:16906134
- Abca2: Abca2<tm1Kdt>/Abca2<tm1Kdt> PMID:17060448; Abca2<tm1Nina>/Abca2<tm1Nina> PMID:17488728
- Abca5: Abca5<tm1Akya>/Abca5<tm1Akya> PMID:15870284
- Abcb1a: Abcb1a<mds>/Abcb1a<mds> PMID:11003697
- Abcd2: Abcd2<tm1Apuj>/Abcd2<tm1Apuj> PMID:16223892
- Ache: Ache<tm1Loc>/Ache<tm1Loc> PMID:10869390; Ache<tm1.1Pata>/Ache<tm1.1Pata> PMID:18322091; Ache<tm2Pata>/Ache<tm2Pata> PMID:18322091; 1 more
- Ackr3 (atypical chemokine receptor 3): Ackr3<tm2b(EUCOMM)Wtsi>/Ackr3<+>
- Acp2: Acp2<nax>/Acp2<nax> PMID:15503243
- Adam23: Adam23<Gt(KST021)Byg>/Adam23<Gt(KST021)Byg> PMID:11431694; Adam23<tm1.2Mejr>/Adam23<tm1.2Mejr> PMID:24715463
- Adamts16: Adamts16<em1(IMPC)H>/Adamts16<em1(IMPC)H>
- Afg3l2: Afg3l2<par>/Afg3l2<par> PMID:2917690
- ag: ag/ag
- Agl: Agl<tm1b(EUCOMM)Wtsi>/Agl<+>
- Agrn: Agrn<nmf380>/Agrn<nmf380>
- Agtpbp1: Agtpbp1<m2Btlr>/Agtpbp1<m2Btlr>
- Aifm1: Aifm1<Hq>/Aifm1<Hq>; Aifm1<Hq>/Y
- Alg12: Alg12<em1(IMPC)J>/Alg12<+>
- Ank1: Ank1<nb>/Ank1<nb> PMID:1716634
- Ank3: Ank3<tm1Bnt>/Ank3<tm1Bnt> PMID:9832557
- Ankfn1 (ankyrin-repeat and fibronectin type III domain containing 1): Ankfn1<nmf9>/Ankfn1<nmf9> PMID:26131556
- Ankfy1: Ankfy1<Gt(RRE069)Byg>/Ankfy1<+> PMID:28588446
- anx: anx/anx PMID:6595305; anx/anx
- Ap3b2: Ap3b2<em1(IMPC)H>/Ap3b2<em1(IMPC)H>
- Ap3d1: Ap3d1<mh-4J>/Ap3d1<mh-4J>
- Araf: Araf<tm1Mmc>/Araf<tm1Mmc> PMID:8805280; Araf<tm1Mmc>/Y PMID:8805280
- Arhgef33: Arhgef33<em1(IMPC)Tcp>/Arhgef33<em1(IMPC)Tcp>
- Arsa (arylsulfatase A): Arsa<tm1Gie>/Arsa<tm1Gie> PMID:8962139
- Aspa: Aspa<nur7>/Aspa<nur7> PMID:12955145; Aspa<tm1Mata>/Aspa<tm1Mata> PMID:10894262; Aspa<deaf14>/Aspa<deaf14> PMID:24682784
- Ass1: Ass1<fold>/Ass1<fold> PMID:20724589; Ass1<bar>/Ass1<bar> PMID:20724589; Ass1<bar>/Ass1<fold> PMID:20724589
- Atf2: Atf2<tm1Glm>/Atf2<tm1Glm> PMID:8538792
- Atp1a3: Atp1a3<tm1Ute>/Atp1a3<+> PMID:25523819
- Atp1b2: Atp1b2<tm1Msch>/Atp1b2<tm1Msch> PMID:7525597
- Atp2b1: Atp2b1<Tg(Thy1-CHMP2B*)1Rene>/Atp2b1<+> PMID:27329763; Atp2b1<Tg(Thy1-CHMP2B*)1Rene>/Atp2b1<Tg(Thy1-CHMP2B*)1Rene> PMID:27329763
- Atp2b2: Atp2b2<dfw-3J>/Atp2b2<dfw-3J>; Atp2b2<dfw-2J>/Atp2b2<dfw-2J> PMID:9325047; Atp2b2<jog>/Atp2b2<jog> PMID:16880690; 2 more
- Atp7a: Atp7a<Mo-blo>/Y PMID:4858102; Atp7a<Mo-brJ>/Y PMID:8640230; Atp7a<Mo-ms>/Y PMID:20831904
- Atp7b (ATPase, copper transporting, beta polypeptide): Atp7b<tm1Tcg>/Atp7b<tm1Tcg> PMID:10441329; Atp7b<tx>/Atp7b<tx> PMID:6863890
- Atp8a2: Atp8a2<wl-vmd>/Atp8a2<wl-vmd> PMID:1634998; Atp8a2<wl>/Atp8a2<wl>
- Atrn: Atrn<mg-6J>/Atrn<mg-6J> PMID:11444801; Atrn<mg-3J>/Atrn<mg-3J> PMID:11444801
- Atxn7: Atxn7<tm1Hzo>/Atxn7<+> PMID:22002997
- Atxn7l1: Atxn7l1<em1(IMPC)J>/Atxn7l1<em1(IMPC)J>
- awg: awg<Tg(GBts1env)832Pkw>/awg<Tg(GBts1env)832Pkw>
- Bbs5: Bbs5<tm1b(EUCOMM)Wtsi>/Bbs5<tm1b(EUCOMM)Wtsi>
- Bmi1: Bmi1<tm1Brn>/Bmi1<tm1Brn> PMID:7926765
- Bmp7 (bone morphogenetic protein 7): Bmp7<Tg(BCL2)114Cro>/Bmp7<Tg(BCL2)114Cro> PMID:9013703
- Brd7 (bromodomain containing 7): Brd7<tm2a(EUCOMM)Wtsi>/Brd7<+>
- Btd: Btd<tm1Bwol>/Btd<tm1Bwol> PMID:21051254
- Ca8: Car8<wdl>/Car8<wdl> PMID:26586559
- Cacna1a: Cacna1a<rkr>/Cacna1a<rkr> PMID:11160387
- Cacna1g: Cacna1g<tm1Hssh>/Cacna1g<tm1Hssh> PMID:21621520
- Cacna2d2 (calcium channel, voltage-dependent, alpha 2/delta subunit 2): Cacna2d2<du-3J>/Cacna2d2<du-3J>; Cacna2d2<du-td>/Cacna2d2<du-td>; Cacna2d2<em1(IMPC)Mbp>/Cacna2d2<em1(IMPC)Mbp>
- Camk1: Camk1<tm2b(EUCOMM)Hmgu>/Camk1<tm2b(EUCOMM)Hmgu>
- Camk4: Camk4<tm1Arm>/Camk4<tm1Arm> PMID:11069976
- Canx: Canx<Gt(KST286)Byg>/Canx<Gt(KST286)Byg> PMID:20400506
- Cars2: Cars2<m1Btlr>/Cars2<m1Btlr>
- Cbll: Cbll<Tg(Alb-KL)7-2Mhos>/Cbll<Tg(Alb-KL)7-2Mhos> PMID:16039563
- Ccdc125: Ccdc125<em1(IMPC)Hmgu>/Ccdc125<em1(IMPC)Hmgu>
- Ccnb1: Ccnb1<tm1b(KOMP)Wtsi>/Ccnb1<+>
- Ccr10: Ccr10/Cntnap1<tm1Bhat>/Ccr10/Cntnap1<tm1Bhat> PMID:11395000
- Cdh23: Cdh23<v>/Cdh23<v> PMID:5955164
- Cers1 (ceramide synthase 1): Cers1<to>/Cers1<to> PMID:15248193
- Chp1: Chp1<vac>/Chp1<vac> PMID:23904602
- Chrna7: Chrna7<tm2Bay>/Chrna7<tm2Bay> PMID:10800961
- ci: ci/ci
- Cib2: Cib2<tm1b(EUCOMM)Wtsi>/Cib2<tm1b(EUCOMM)Wtsi>
- Cimip6: Cimip6<tm1b(KOMP)Wtsi>/Cimip6<tm1b(KOMP)Wtsi>
- Cisd2: Cisd2<Gt(XS0445)Wtsi>/Cisd2<Gt(XS0445)Wtsi> PMID:22343142
- Cit: Cit<tm1Fdc>/Cit<tm1Fdc> PMID:11086988
- cla: cla/cla
- Clcn1: Clcn1<em1(IMPC)Mbp>/Clcn1<em1(IMPC)Mbp>
- Clcn3: Clcn3<tm1Tjj>/Clcn3<tm1Tjj> PMID:11182090
- Clcn7: Clcn7<tm1.1Lex>/Clcn7<tm1.1Lex> PMID:20448277
- Cldn11: Cldn11<tm1Ral>/Cldn11<tm1Ral> PMID:10612400
- Cldn12: Cldn12<tm1.1(KOMP)Vlcg>/Cldn12<tm1.1(KOMP)Vlcg> PMID:31511021
- Clk1 (CDC-like kinase 1): Clk1<tm1a(EUCOMM)Wtsi>/Clk1<tm1a(EUCOMM)Wtsi>
- Cln3 (CLN3 lysosomal/endosomal transmembrane protein, battenin): Cln3<tm1Blda>/Cln3<tm1Blda> PMID:17855597
- Clp1: Clp1<em1Slac>/Clp1<em1Slac> PMID:34548404; Clp1<em1Slac>/Clp1<em2Slac> PMID:34548404
- Clpp: Clpp<tm1a(EUCOMM)Wtsi>/Clpp<tm1a(EUCOMM)Wtsi>
- Clstn3: Clstn3<tm1b(EUCOMM)Hmgu>/Clstn3<tm1b(EUCOMM)Hmgu>
- Cntnap1: Ccr10/Cntnap1<tm1Bhat>/Ccr10/Cntnap1<tm1Bhat> PMID:11395000; Cntnap1<tm1Bhat>/Cntnap1<tm1Bhat> PMID:16551741; Cntnap1<shm>/Cntnap1<shm> PMID:19816196; 8 more
- Col13a1: Col13a1<tm3.1Pih>/Col13a1<tm3.1Pih> PMID:20844119
- Col9a2: Col9a2<tm1b(EUCOMM)Wtsi>/Col9a2<tm1b(EUCOMM)Wtsi>
- Colq: Colq<tm1Jrs>/Colq<tm1Jrs> PMID:10087275; Colq<tm2Jrs>/Colq<tm2Jrs> PMID:10087275
- Cpe: Cpe<tm1Yplo>/Cpe<tm1Yplo> PMID:15358678
- Ctnnb1 (catenin beta 1): Ctnnb1<tm1(Nfkbia)Rsu>/Ctnnb1<+> PMID:11585809
- Cts6: Cts6<tm1b(KOMP)Wtsi>/Cts6<tm1b(KOMP)Wtsi>
- Ctsa: Ctsa<tm1Adz>/Ctsa<tm1Adz> PMID:7590240; Ctsa<tm2b(EUCOMM)Hmgu>/Ctsa<tm2b(EUCOMM)Hmgu>
- Ctsf: Ctsf<tm1Hap>/Ctsf<tm1Hap> PMID:16508006
- Cttn: Cttn<tm1b(EUCOMM)Hmgu>/Cttn<tm1b(EUCOMM)Hmgu>
- Cyb561 (cytochrome b-561): Cyb561<tm1b(EUCOMM)Wtsi>/Cyb561<tm1b(EUCOMM)Wtsi>
- Cyp19a1: Cyp19a1<tm1b(EUCOMM)Hmgu>/Cyp19a1<tm1b(EUCOMM)Hmgu>
- Cys1: Cys1<cpk>/Cys1<cpk> PMID:6624875
- Dab1: Dab1<scm-2J>/Dab1<scm-2J>; Dab1<scm>/Dab1<scm> PMID:8875886; Dab1<scm-4J>/Dab1<scm-4J>
- Dbnl (drebrin-like): Dbnl<tm1Jwnd>/Dbnl<tm1Jwnd> PMID:16601697; Dbnl<tm1Jwnd>/Dbnl<+> PMID:16601697; Dbnl<Gt(betageo)11Byg>/Dbnl<Gt(betageo)11Byg> PMID:16055701
- Ddc (dopa decarboxylase): Ddc<tm1.1Nwlh>/Ddc<tm1.1Nwlh> PMID:23275025
- Decr1: Decr1<tm1Jkh>/Decr1<tm1Jkh> PMID:19578400
- Degs1: Degs1<Gt(OST368559)Lex>/Degs1<Gt(OST368559)Lex> PMID:17339025
- Dhdds: Dhdds<tm1b(KOMP)Wtsi>/Dhdds<+>
- Dhrs1: Dhrs1<em1(IMPC)J>/Dhrs1<em1(IMPC)J>
- Dlg4: Dlg4<tm1e(EUCOMM)Wtsi>/Dlg4<tm1e(EUCOMM)Wtsi>
- Dmd: Dmd<mdx>/Y PMID:6583703
- Dnajc11: Dnajc11<spc>/Dnajc11<spc> PMID:25111180
- Dnal4: Dnal4<tm1b(EUCOMM)Wtsi>/Dnal4<+>
- Dnm1: Dnm1<Ftfl>/Dnm1<tm1Pdc> PMID:20700442
- Dpmy: Dpmy/Dpmy<+>
- Dpp9: Dpp9<em1(IMPC)Ccpcz>/Dpp9<+>
- Dst: Dst<dt-J>/Dst<dt-J> PMID:16087202
- Dync1h1 (dynein cytoplasmic 1 heavy chain 1): Dync1h1<tm1.1Ics>/Dync1h1<+> PMID:36933672
- Eaf1: Eaf1<tm1b(EUCOMM)Wtsi>/Eaf1<+>
- Ect2: Ect2<tm1b(EUCOMM)Wtsi>/Ect2<+>
- Eef1a2: Eef1a2<wst>/Eef1a2<wst>
- Egr2: Egr2<tm1Pch>/Egr2<tm1Pch> PMID:7903221; Egr2<tm1Jmi>/Egr2<tm1Jmi> PMID:15695336; Egr2<tm4Pch>/Egr2<tm4Pch> PMID:18524893; 1 more
- Egr3: Egr3<tm1Jmi>/Egr3<tm1Jmi> PMID:9731539
- Elmod1 (ELMO/CED-12 domain containing 1): Elmod1<tm1b(EUCOMM)Hmgu>/Elmod1<tm1b(EUCOMM)Hmgu>; Elmod1<tm1a(EUCOMM)Hmgu>/Elmod1<tm1a(EUCOMM)Hmgu>
- Elp2: Elp2<em2Bjw>/Elp2<em2Bjw> PMID:33976153; Elp2<em2Bjw>/Elp2<em3Bjw> PMID:33976153
- Entpd1: Entpd1<tm1a(EUCOMM)Wtsi>/Entpd1<tm1a(EUCOMM)Wtsi>
- Epg5: Epg5<M1Btlr>/Epg5<M1Btlr>; Epg5<em1(IMPC)H>/Epg5<em1(IMPC)H>
- Ercc2: Ercc2<tm1Jhjh>/Ercc2<tm2(ERCC2)Jhjh> PMID:9651581; Ercc2<tm2(ERCC2)Jhjh>/Ercc2<tm2(ERCC2)Jhjh> PMID:9651581
- Espn: Espn<je>/Espn<je> PMID:5955164
- Etnppl: Etnppl<em1(IMPC)Hmgu>/Etnppl<em1(IMPC)Hmgu>
- F2: F2<tm1b(EUCOMM)Hmgu>/F2<+>
- Faf1: Faf1<em1(IMPC)H>/Faf1<em1(IMPC)H>
- Fbxo41: Fbxo41<tm1(KOMP)Vlcg>/Fbxo41<tm1(KOMP)Vlcg> PMID:26063905
- Fcgr3: Fcgr3<tm1b(EUCOMM)Hmgu>/Fcgr3<tm1b(EUCOMM)Hmgu>
- Fig4: Fig4<plt1>/Fig4<plt1> PMID:17572665
- fmt: fmt/fmt
- Foxj3: Foxj3<tm1a(EUCOMM)Wtsi>/Foxj3<tm1a(EUCOMM)Wtsi>
- Fuca1: Fuca1<tm1Tlub>/Fuca1<tm1Tlub> PMID:27491075
- Gabra1: Gabra1<tm2Geh>/Gabra1<tm2Geh> PMID:15660664; Gabra1<tm2.1Geh>/Gabra1<+> PMID:15660664; Gabra1<tm1Twr>/Gabra1<tm1Twr> PMID:11331371
- Gabrb3: Gabrb3<tm1Uru>/Gabrb3<tm1Uru> PMID:12475885
- Gabrg2: Gabrg2<tm1Spet>/Gabrg2<tm1Spet> PMID:17947380
- Gal3st1: Gal3st1<tm1Kho>/Gal3st1<tm1Kho> PMID:11917099; Gal3st1<em1(IMPC)Rbrc>/Gal3st1<em1(IMPC)Rbrc>
- Galc: Galc<tm1Wngr>/Galc<tm1Wngr> PMID:11461188; Galc<twi>/Galc<twi> PMID:12270695; Galc<twi-4J>/Galc<twi-4J>; 5 more
- Gena357: Gena357/Gena357<+>
- Gena91: Gena91/Gena91<+>
- Gigyf2: Gigyf2<tm1b(EUCOMM)Wtsi>/Gigyf2<tm1b(EUCOMM)Wtsi>
- Glb1: Glb1<tm1Adz>/Glb1<tm1Adz> PMID:9063740; Glb1<tm1Jmat>/Glb1<tm1Jmat> PMID:9337086
- Glra1: Glra1<nmf11>/Glra1<nmf11>; Glra1<spd>/Glra1<spd> PMID:3429842; Glra1<spd-ot>/Glra1<spd-ot>; 5 more
- Glrb: Glrb<spa>/Glrb<spa> PMID:4323808; Glrb<spa-Alb>/Glrb<spa-Alb>; Glrb<spa>/Glrb<spa> PMID:10651857
- Gnao1: Gnao1<tm1Lbi>/Gnao1<tm1Lbi> PMID:9501252; Gnao1<tm1Ejne>/Gnao1<tm1Ejne> PMID:9050846; Gnao1<tm2Lbi>/Gnao1<tm2Lbi> PMID:21220323
- Gnas: Gnas<tm1Lsw>/Gnas<+> PMID:9671744
- Golga1 (golgin A1): Golga1<awag>/Golga1<awag>
- Gpr146: Gpr146<em1(IMPC)H>/Gpr146<em1(IMPC)H>
- Grid2 (glutamate receptor, ionotropic, delta 2): Grid2<ho-16J>/Grid2<ho-16J>; Grid2<ho-17J>/Grid2<ho-17J>; Grid2<ho-20J>/Grid2<ho-20J>
- Grk5: Grk5<tm1Rjl>/Grk5<tm1Rjl> PMID:10624964
- Grm1: Grm1<tm1Crpl>/Grm1<tm1Crpl> PMID:7969468; Grm1<tm1Stl>/Grm1<tm1Stl> PMID:7954802; Grm1<nmf373>/Grm1<nmf373>; 1 more
- Gt(ROSA)26Sor: Gt(ROSA)26Sor<tm1.1(CAG-SPAST*C448Y)Baas>/Gt(ROSA)26Sor<tm1.1(CAG-SPAST*C448Y)Baas> PMID:30520996; Gt(ROSA)26Sor<tm1.1(CAG-SPAST*C448Y)Baas>/Gt(ROSA)26Sor<+> PMID:30520996
- Hcn1: Hcn1<em1(IMPC)H>/Hcn1<em1(IMPC)H>
- Hcn2: Hcn2<trls>/Hcn2<trls>; Hcn2<tm1Ldw>/Hcn2<tm1Ldw> PMID:12514127; Hcn2<trls-2J>/Hcn2<trls-2J>; 1 more
- Hecw1: Hecw1<tm2b(EUCOMM)Hmgu>/Hecw1<tm2b(EUCOMM)Hmgu>
- Herc2: Herc2<J>/Herc2<J>
- Herc3 (hect domain and RLD 3): Herc3<tm1a(EUCOMM)Wtsi>/Herc3<tm1a(EUCOMM)Wtsi>
- Hexb: Hexb<tm1Rlp>/Hexb<tm1Rlp> PMID:23028353; Hexb<tm1Grv>/Hexb<tm1Grv> PMID:8789434; Hexb<mpc191H>/Hexb<mpc191H> PMID:27534441; 2 more
- Hip1 (huntingtin interacting protein 1): Hip1<tm1Hay>/Hip1<tm1Hay> PMID:12839988
- Hmbox1: Hmbox1<em1(IMPC)Tcp>/Hmbox1<em1(IMPC)Tcp>
- Hmbs: Hmbs<tm1.1Rjde>/Hmbs<tm1.1Rjde> PMID:30615115
- Hoxc12: Hoxc12<tm1.1(KOMP)Vlcg>/Hoxc12<tm1.1(KOMP)Vlcg>
- Hprt1: Hprt1<tm1Detl>/Hprt1<tm1Detl> PMID:9413985; Hprt1<tm1Detl>/Y PMID:9413985
- Hsd17b4: Hsd17b4<tm1Baes>/Hsd17b4<tm1Baes> PMID:23777740
- Htra2: Htra2<tm1Jdo>/Htra2<tm1Jdo> PMID:15509788; Htra2<tm1.2Hohj>/Htra2<tm1.2Hohj> PMID:25531304
- Htt (huntingtin): Htt<tm2Detl>/Htt<tm2Detl> PMID:17715336; Htt<tm5Mem>/Htt<tm5Mem> PMID:15935052; Htt<tm6Mem>/Htt<tm8Mem> PMID:11709539
- Idua: Idua<em1(IMPC)Hmgu>/Idua<em1(IMPC)Hmgu>
- Ikbkg: Ikbkg<tm1Mka>/Ikbkg<+> PMID:10911991
- Inh17: Inh17/?
- Inh18: Inh18/?
- Inh8: Inh8/?
- Iqce (IQ motif containing E): Iqce<tm1b(EUCOMM)Hmgu>/Iqce<tm1b(EUCOMM)Hmgu>
- Ireb2 (iron responsive element binding protein 2): Ireb2<tm1Roua>/Ireb2<tm1Roua> PMID:11175792
- Itch: Itch<tm1b(EUCOMM)Hmgu>/Itch<tm1b(EUCOMM)Hmgu>
- Itga11: Itga11<em1(IMPC)H>/Itga11<em1(IMPC)H>
- Itga2: Itga2<tm1b(EUCOMM)Hmgu>/Itga2<tm1b(EUCOMM)Hmgu>
- Jam3: Jam3<tm1Rha>/Jam3<tm1Rha> PMID:23029139
- jpl: jpl/jpl
- Kantr (Kdm5c adjacent non-coding transcript): Kantr<tm1Vlcg>/Kantr<tm1Vlcg> PMID:24381249
- Kars1: Kars1<tm2b(EUCOMM)Hmgu>/Kars1<+>
- Kcna1: Kcna1<mceph>/Kcna1<mceph> PMID:17250763; Kcna1<tm1Tem>/Kcna1<tm1Tem> PMID:9736643; Kcna1<tm1Tem>/Kcna1<tm1Tem> PMID:17250763
- Kcna2: Kcna2<Pgu>/Kcna2<Pgu> PMID:20696761; Kcna2<Pgu>/Kcna2<+> PMID:20696761
- Kcnab2: Kcnab2<tm1Kmc>/Kcnab2<tm1Kmc> PMID:11825900; Kcnab2<tm1Kmc>/Kcnab2<tm1Kmc> PMID:15720404
- Kcne1: Kcne1<tm1b(EUCOMM)Hmgu>/Kcne1<tm1b(EUCOMM)Hmgu>
- Kcnj10: Kcnj10<tm1Lst>/Kcnj10<tm1Lst> PMID:11466414; Kcnj10<tm1b(KOMP)Wtsi>/Kcnj10<+>
- Kcnj6: Kcnj6<wv>/Kcnj6<wv>; Kcnj6<wv>/Kcnj6<wv> PMID:8081012
- Kcnma1: Kcnma1<tm1Ruth>/Kcnma1<tm1Ruth> PMID:15194823; Kcnma1<em1(IMPC)H>/Kcnma1<em1(IMPC)H>
- Kcnn2: Kcnn2<fri>/Kcnn2<fri> PMID:11442353; Kcnn2<bc>/Kcnn2<bc>; Kcnn2<bc-2J>/Kcnn2<bc-2J> PMID:6949984; 9 more
- Kcnq1: Kcnq1<vtg-3J>/Kcnq1<vtg-3J>; Kcnq1<m1Anu>/? PMID:22219655
- Kcnv1: Kcnv1<vibe>/Kcnv1<vibe>
- Kctd1: Kctd1<Mhdahst014>/Kctd1<+> PMID:28818080
- Kif14: Kif14<lag>/Kif14<lag> PMID:23308235
- Klhdc2: Klhdc2<tm1a(EUCOMM)Hmgu>/Klhdc2<+>
- Knop1: Knop1<tm1b(EUCOMM)Wtsi>/Knop1<tm1b(EUCOMM)Wtsi>
- Knstrn: Knstrn<tm1b(KOMP)Wtsi>/Knstrn<tm1b(KOMP)Wtsi>
- Ky: Ky<em1(IMPC)J>/Ky<em1(IMPC)J>
- Lama4: Lama4<tm1Ktry>/Lama4<tm1Ktry> PMID:15814800
- Lepr: Lepr<tm1b(EUCOMM)Wtsi>/Lepr<tm1b(EUCOMM)Wtsi>
- Lif: Lif<tm1Stw>/Lif<tm1Stw> PMID:15702085
- Lipi: Lipi<lpd1>/Lipi<lpd1> PMID:9499429
- Lkaaear1 (LKAAEAR motif containing 1 (IKAAEAR murine motif)): Lkaaear1<em1(IMPC)J>/Lkaaear1<em1(IMPC)J>
- Lpin1: Lpin1<fld>/Lpin1<fld> PMID:2050689; Lpin1<fld-2J>/Lpin1<fld-2J> PMID:11138012
- Lpin2: Lpin2<tm1Reue>/Lpin2<tm1Reue> PMID:22908270
- Lrr1: Lrr1<em1(IMPC)H>/Lrr1<+>
- Lyst: Lyst<bg-J>/Lyst<bg-J>; Lyst<bg-2J>/Lyst<bg-2J>
- lz: lz/lz
- Maf: Maf<Ofl>/Maf<Ofl> PMID:12620964
- Mag: Mag<tm1Rod>/Mag<tm1Rod> PMID:7516497
- Map1b: Map1b<tm1Rak>/Map1b<+> PMID:8577753
- Mapt: Mapt<tm1(Mecp2)Jae>/Mapt<tm1(Mecp2)Jae> PMID:15069197
- Mbp: Mbp<shi>/Mbp<shi> PMID:9010205; Mbp<shi-J>/Mbp<shi-J>; Mbp<shi>/Mbp<shi> PMID:24849898; 4 more
- Mdga2: Mdga2<Tg(Prnp-PFN1*G118V)838Kiaei>/Mdga2<+> PMID:28040732
- mea: mea/mea PMID:608946
- Mecp2: Mecp2<tm1Jchr>/Y PMID:15492925; Mecp2<tm1Hzo>/Y PMID:12160743; Mecp2<tm1Hzo>/Mecp2<+> PMID:12160743; 8 more
- Mgat2 (mannoside acetylglucosaminyltransferase 2): Mgat2<tm1.1Jxm>/Mgat2<tm1.1Jxm> PMID:11805078
- Mier1: Mier1<tm1a(EUCOMM)Wtsi>/Mier1<tm1a(EUCOMM)Wtsi>
- Mir199a-2: Mir199a-2<tm1Kinn>/Mir199a-2<tm1Kinn> PMID:26344767
- Mir34a: Mir34a<tm1.2Arte>/Mir34a<tm1.2Arte> PMID:25348795
- mpc121H: mpc121H/mpc121H PMID:27534441
- mpc203H: mpc203H/mpc203H PMID:27534441
- mpc292H: mpc292H/mpc292H PMID:27534441
- mpc63H: mpc63H/mpc63H PMID:27534441
- Mpz: Mpz<tm1Msch>/Mpz<tm1Msch> PMID:1384988; Mpz<ttrr>/Mpz<ttrr>; Mpz<m1Anu>/? PMID:22219655; 2 more
- Mtmr2 (myotubularin related protein 2): Mtmr2<tm1.1Abol>/Mtmr2<tm1.1Abol> PMID:15557122
- Mtmr9: Mtmr9<tm1Wum>/Mtmr9<+> PMID:22056831
- Mybpc1: Mybpc1<em1Lbmc>/Mybpc1<em1Lbmc>; Mybpc1<em1Lbmc>/Mybpc1<+>
- Mysm1: Mysm1<tm1a(KOMP)Wtsi>/Mysm1<tm1a(KOMP)Wtsi>
- Nat8f5: Nat8f5<tm1b(EUCOMM)Wtsi>/Nat8f5<tm1b(EUCOMM)Wtsi>
- Ndrg1: Ndrg1<str>/Ndrg1<str> PMID:21303696; Ndrg1<tm2b(KOMP)Wtsi>/Ndrg1<tm2b(KOMP)Wtsi>
- Ndufs4 (NADH:ubiquinone oxidoreductase core subunit S4): Ndufs4<tm1.1Rpa>/Ndufs4<tm1.1Rpa> PMID:20534480
- Nedd4: Nedd4<tm2b(EUCOMM)Hmgu>/Nedd4<+>
- Nefl: Nefl<tm2.1Liem>/Nefl<+> PMID:25552649
- nerv: nerv/nerv PMID:16972005
- Neto2: Neto2<em1(IMPC)Hmgu>/Neto2<em1(IMPC)Hmgu>
- Neu1: Neu1<tm1Adz>/Neu1<tm1Adz> PMID:12023988
- Nfia: Nfia<tm1Rmg>/Nfia<tm1Rmg> PMID:10518556
- Ngf: Ngf<tm1Gne>/Ngf<tm1Gne> PMID:8137419
- Ngfr: Ngfr<tm1b(EUCOMM)Wtsi>/Ngfr<tm1b(EUCOMM)Wtsi>
- nmf111: nmf111/nmf111
- nmf118: nmf118/nmf118
- nmf206: nmf206/nmf206
- Nmf220: Nmf220/?
- nmf313: nmf313/nmf313
- nmf347: nmf347/nmf347
- nmf356: nmf356/nmf356
- nmf391: nmf391/nmf391
- nmf419: nmf419/nmf419
- Nos1ap: Nos1ap<tm1b(KOMP)Wtsi>/Nos1ap<+>
- Nova1: Nova1<tm1Rbd>/Nova1<tm1Rbd> PMID:10719891
- Npc1: Npc1<spm>/Npc1<spm> PMID:7202025; Npc1<tm1Mbjg>/Npc1<tm1Mbjg> PMID:21896731; Npc1<tm1.1Dso>/Npc1<tm1.1Dso> PMID:26019327; 2 more
- Npc2: Npc2<tm1Plob>/Npc2<tm1Plob> PMID:15071184
- Nphp3: Nphp3<pcy>/Nphp3<pcy> PMID:3712587
- Npr2: Npr2<em1(IMPC)H>/Npr2<em1(IMPC)H>
- Nptn: Nptn<tm1b(EUCOMM)Hmgu>/Nptn<tm1b(EUCOMM)Hmgu>
- Nr4a1: nur77/nur77
- Nrxn1: Nrxn1<tm1b(KOMP)Wtsi>/Nrxn1<tm1b(KOMP)Wtsi>; Nrxn1<tm1b(KOMP)Wtsi>/Nrxn1<+>
- Nrxn2 (neurexin II): Nrxn2<em1(IMPC)H>/Nrxn2<em1(IMPC)H>
- Nsd3: Nsd3<tm1b(EUCOMM)Hmgu>/Nsd3<+>
- Ntf5: Ntf5<tm1b(EUCOMM)Hmgu>/Ntf5<tm1b(EUCOMM)Hmgu>
- nur1: nur1/nur1 PMID:12955145
- nur10: nur10/nur10 PMID:12955145
- nur20: nur20/nur20 PMID:12955145
- nur38: nur38/nur38
- nur4: nur4/nur4 PMID:12955145
- nur47: nur47/nur47
- nur50: nur50/nur50
- nur60: nur60/nur60
- nur61: nur61/nur61
- nur62: nur62/nur62
- nur63: nur63/nur63
- nur68: nur68/nur68
- nur69: nur69/nur69
- nur70: nur70/nur70
- nur71: nur71/nur71
- nur72: nur72/nur72
- Oca2: Oca2<p-12DTR>/Oca2<p-12DTR> PMID:8601493
- Opa1: Opa1<M1Bewi>/Opa1<+> PMID:19815013
- Opa3: Opa3<m1Votr>/Opa3<m1Votr> PMID:18222992
- Ostes: Ostes/Ostes PMID:17574766
- Otc: Otc<spf>/Y PMID:8750014
- Patl1 (protein associated with topoisomerase II homolog 1 (yeast)): Patl1<tm1b(EUCOMM)Wtsi>/Patl1<+>
- Pax4: Pax4<tm1b(EUCOMM)Hmgu>/Pax4<+>
- Pcdhg: Pcdhg<tm1.1Tman>/Pcdhg<tm1.1Tman> PMID:22884324; Pcdhg<em5Rwb>/Pcdhg<em5Rwb> PMID:31877124; Pcdhg<em41Rwb>/Pcdhg<em41Rwb> PMID:31877124
- Pdgfra (platelet derived growth factor receptor, alpha polypeptide): Pdgfra<tm6Sor>/Pdgfra<tm6Sor> PMID:11782318
- Pedm15: Pedm15/Pedm15<+>
- Pedm25: Pedm25/Pedm25
- Pi4k2a: Pi4k2a<Gt(AK0094)Wtsi>/Pi4k2a<Gt(AK0094)Wtsi> PMID:19581584
- Pitpna (phosphatidylinositol transfer protein, alpha): Pitpna<vb>/Pitpna<vb> PMID:9182797; Pitpna<tm1Vab>/Pitpna<tm1Vab> PMID:12788952; Pitpna<Gt(OST1152)Lex>/Pitpna<Gt(OST1152)Lex> PMID:12788952; 1 more
- Pla2g6: Pla2g6<m1J>/Pla2g6<m1J> PMID:22442204
- Plaa: Plaa<em1Pmi>/Plaa<em1Pmi> PMID:28413018; Plaa<em1Pmi>/Plaa<tm1(NCOM)Cmhd> PMID:28413018
- Plp1: Plp1<jp-rsh>/Plp1<jp-rsh> PMID:1694232; Plp1<jp-rsh>/Y PMID:12645075; Plp1<jp>/Y PMID:14169723; 5 more
- Pmp22: Pmp22<tm1Lnot>/Pmp22<tm1Lnot> PMID:16436605; Pmp22<Tr>/Pmp22<+> PMID:24539699; Pmp22<Tr-J>/? PMID:6313869; 9 more
- Pomk: Pomk<Gt(OST243203)Lex>/Pomk<Gt(OST243203)Lex> PMID:21746835
- Pou3f1: Pou3f1<tm1Mejr>/Pou3f1<tm1Mejr> PMID:8662541
- Primpol: Primpol<tm1b(EUCOMM)Wtsi>/Primpol<tm1b(EUCOMM)Wtsi>
- Prkab1: Prkab1<Gt(RRR454)Byg>/Prkab1<Gt(RRR454)Byg> PMID:19217427
- Prnp (prion protein): Prnp<tm2.1Cwe>/Prnp<tm2.1Cwe> PMID:11179214; Prnp<tm1Cwe>/Prnp<tm2.1Cwe> PMID:11179214; Prnp<tm1Ito>/Prnp<tm1Ito> PMID:15351724
- Psap: Psap<tm1Suz>/Psap<tm1Suz> PMID:8776585; Psap<tm2Ggb>/Psap<tm2Ggb> PMID:18480170; Psap<tm4.1Ggb>/Psap<tm4.1Ggb> PMID:23446636; 2 more
- Psd3: Psd3<em1(IMPC)H>/Psd3<em1(IMPC)H>
- Ptpn9: Ptpn9<tm1Dny>/Ptpn9<tm1Dny> PMID:16330817
- Pts: Pts<tm1Thny>/Pts<tm1Thny> PMID:12734191
- Pura: Pura<tm1Kkh>/Pura<tm1Kkh> PMID:12972605; Pura<tm1Herm>/Pura<tm1Herm> PMID:22010047
- Pyroxd1: Pyroxd1<tm1b(KOMP)Wtsi>/Pyroxd1<+>
- Q: Q/Q<+>
- Qki: Qki<e5>/Qki<e5> PMID:16245024; Qki<e5>/Qki<qk-kt1> PMID:16245024; Qki<e5>/Qki<qk-k2> PMID:16245024; 4 more
- Quaver: Quaver/Quaver<+>
- qvyr: qvyr/qvyr
- Rab39b: Rab39b<em1(IMPC)Tcp>/Rab39b<em1(IMPC)Tcp>
- Raf1 (Raf1 proto-oncogene, serine/threonine kinase): Raf1<tm2.1Ara>/Raf1<tm2.1Ara> PMID:22826437
- Rel: Rel<tm1b(EUCOMM)Wtsi>/Rel<tm1b(EUCOMM)Wtsi>
- Reln: Reln<rl>/Reln<rl> PMID:24539699; Reln<rl-6J>/Reln<rl-6J>; Reln<rl>/Reln<rl> PMID:4644329; 4 more
- Rgsc318: Rgsc318/Rgsc318<+>
- Rgsc612: Rgsc612/Rgsc612<+>
- Rgsc651: Rgsc651/Rgsc651<+>
- Rgsc654: Rgsc654/Rgsc654<+>
- Rgsc718: Rgsc718/Rgsc718<+>
- Rhbdl3: Rhbdl3<tm1b(EUCOMM)Wtsi>/Rhbdl3<+>
- Rnu2-8: Rnu2-8<nmf291>/Rnu2-8<+> PMID:22265417
- Rora: Rora<sg>/Rora<sg> PMID:13912552; Rora<tm1Vgi>/Rora<tm1Vgi> PMID:9510031
- Rreb1: Rreb1<Sao>/Rreb1<Sao>; Rreb1<Sao>/Rreb1<Sao> PMID:38198538
- Rtraf: Rtraf<tm1b(EUCOMM)Hmgu>/Rtraf<+>
- Sacs: Sacs<tm2Bebr>/Sacs<tm2Bebr> PMID:25260547
- Scarb2 (scavenger receptor class B, member 2): Scarb2<tm1Psa>/Scarb2<tm1Psa> PMID:25316793
- Scn1a: Scn1a<tm1Wac>/Scn1a<tm1Wac> PMID:16921370
- Scn1b: Scn1b<tm1.1Bion>/Scn1b<tm1.1Bion> PMID:20628201
- Scn4b: Scn4b<em1(IMPC)Wtsi>/Scn4b<em1(IMPC)Wtsi>
- Scn8a: Scn8a<med-jo2J>/Scn8a<med-jo2J>; Scn8a<M1Btlr>/Scn8a<M1Btlr>; Scn8a<M1Btlr>/Scn8a<+>; 10 more
- Scyl1: Scyl1<mdf>/Scyl1<mdf>; Scyl1<tm1.1Spel>/Scyl1<tm1.1Spel> PMID:23175812
- Sec61g: Sec61g<em1(IMPC)J>/Sec61g<+>
- Sele: Sele<tm1Alb>/Sele<tm1Alb> PMID:9329976
- Selenop: Selenop<tm2Rfb>/Selenop<tm2Rfb> PMID:17311913
- Selp: Selp<tm1Bay>/Selp<tm1Bay> PMID:9329976
- Sema3f: Sema3f<tm1b(EUCOMM)Hmgu>/Sema3f<tm1b(EUCOMM)Hmgu>
- Setmar: Setmar<tm1a(EUCOMM)Wtsi>/Setmar<tm1a(EUCOMM)Wtsi>
- sevr: sevr/sevr
- Sgf29: Sgf29<tm1a(EUCOMM)Hmgu>/Sgf29<+>
- Sgms1: Sgms1<tm1a(EUCOMM)Wtsi>/Sgms1<tm1a(EUCOMM)Wtsi>
- Sh3tc2: Sh3tc2<m1J>/Sh3tc2<m1J> PMID:28355569
- Shank1: Shank1<em1(IMPC)Mbp>/Shank1<em1(IMPC)Mbp>
- Shisa7: Shisa7<em1(IMPC)J>/Shisa7<em1(IMPC)J>
- shmy: shmy<2J>/shmy<2J>; shmy<3J>/shmy<3J>
- sims: sims/sims
- Slc17a5: Slc17a5<tm1Lex>/Slc17a5<tm1Lex> PMID:20007460
- Slc25a12: Slc25a12<Gt(OST123999)Lex>/Slc25a12<Gt(OST123999)Lex> PMID:15987682
- Slc30a4: Slc30a4<em1(IMPC)Tcp>/Slc30a4<em1(IMPC)Tcp>
- Slc5a5 (solute carrier family 5 (sodium iodide symporter), member 5): Slc5a5<tm1b(KOMP)Wtsi>/Slc5a5<tm1b(KOMP)Wtsi>
- Slc6a1: Slc6a1<tm1Mlit>/Slc6a1<tm1Mlit> PMID:16683252
- Slc6a5: Slc6a5<tm1Betz>/Slc6a5<tm1Betz> PMID:14622583
- Slc7a10: Slc7a10<tm1Dgen>/Slc7a10<tm1Dgen> PMID:16026768
- Slc7a7: Slc7a7<Gt(OST41878)Lex>/Slc7a7<Gt(OST41878)Lex> PMID:17376816
- smas: smas/smas
- Smc5 (structural maintenance of chromosomes 5): Smc5<tm1b(KOMP)Wtsi>/Smc5<+>
- Smdt1: Smdt1<tm1b(EUCOMM)Wtsi>/Smdt1<+>
- Smpd1: Smpd1<tm1Esc>/Smpd1<tm1Esc> PMID:7670466; Smpd1<tm1Wst>/Smpd1<tm1Wst> PMID:7600574
- Snap25: Snap25<tm1Bark>/Snap25<tm1Bark> PMID:19043548
- Sod1: Sod1<m1H>/Sod1<m1H> PMID:25468678
- Sod2: Sod2<tm1Cje>/Sod2<tm1Cje> PMID:9462746; Sod2<tm1Cje>/Sod2<tm1Cje> PMID:15721992
- Sox10: Sox10<gt>/Sox10<gt> PMID:3855546; Sox10<gt>/Sox10<gt> PMID:25399070
- Spmap2l: Spmap2l<tm1b(KOMP)Wtsi>/Spmap2l<tm1b(KOMP)Wtsi>
- Spr: Spr<tm1Lex>/Spr<tm1Lex> PMID:18201550
- Spred1: Spred1<em1(IMPC)Ccpcz>/Spred1<em1(IMPC)Ccpcz>
- Spta1: nmf4/nmf4
- Sptbn2: Sptbn2<tm1Mjac>/Sptbn2<tm1Mjac> PMID:20371805
- Sptbn4: Sptbn4<tm1Msol>/Sptbn4<tm1Msol> PMID:15381686; Sptbn4<qv-lnd>/Sptbn4<qv-lnd> PMID:1634998; Sptbn4<qv-9J>/Sptbn4<qv-9J>; 8 more
- Srrm3: Srrm3<Gt(IST12726F8)Tigm>/Srrm3<Gt(IST12726F8)Tigm> PMID:30995482
- Srrm4: Srrm4<tm1e(EUCOMM)Wtsi>/Srrm4<tm1e(EUCOMM)Wtsi>; Srrm4<tm1b(EUCOMM)Wtsi>/Srrm4<tm1b(EUCOMM)Wtsi> PMID:25838543
- Stard9: Stard9<em#Kvau>/Stard9<em#Kvau> PMID:36861884
- Stim1: Stim1<tm1.1Pg>/Stim1<+> PMID:31666234
- Stk3: Stk3<em1(IMPC)H>/Stk3<em1(IMPC)H>
- Strada: Strada<em1Pbcr>/Strada<em1Pbcr> PMID:32457579
- Sult4a1: Sult4a1<em1Uab>/Sult4a1<em1Uab> PMID:29109113; Sult4a1<em2Uab>/Sult4a1<em2Uab> PMID:29109113
- Sumf1: Sumf1<Gt(RST760)Byg>/Sumf1<Gt(RST760)Byg> PMID:17360554
- Syngap1: Syngap1<tm1.1Mabk>/Syngap1<tm1.1Mabk> PMID:15470153
- Synj1: Synj1<tm1b(EUCOMM)Wtsi>/Synj1<+>
- Syt14: Syt14<em1(IMPC)J>/Syt14<em1(IMPC)J>
- Syt2: Syt2<m1Btlr>/Syt2<m1Btlr>
- Tafa2: Tafa2<em1(IMPC)H>/Tafa2<em1(IMPC)H>
- Tardbp: Tardbp<tm3.1Ckjs>/Tardbp<+> PMID:31964415
- tbyl: tbyl/tbyl
- Tenm4: Tenm4<Tg(Col2a1-Hspg2)2Yoya>/Tenm4<Tg(Col2a1-Hspg2)2Yoya> PMID:22915103
- Tfap2b: Tfap2b<tm1Rbu>/Tfap2b<tm1Rbu> PMID:12695560
- Thrb: Thrb<tm2a(EUCOMM)Wtsi>/Thrb<tm2a(EUCOMM)Wtsi>
- Tk2: Tk2<tm1Mihi>/Tk2<tm1Mihi> PMID:18467430
- tm: tm/tm PMID:14086174
- Tm26: Tm26/?
- Tmem127: Tmem127<tm1(KOMP)Wtsi>/Tmem127<tm1(KOMP)Wtsi>
- Tmem240 (transmembrane protein 240): Tmem240<em1(IMPC)Ccpcz>/Tmem240<em1(IMPC)Ccpcz>
- Tmem255b (transmembrane protein 255B): Tmem255b<tm1a(EUCOMM)Hmgu>/Tmem255b<tm1a(EUCOMM)Hmgu>
- Tor1a: Tor1a<tm2Wtd>/Tor1a<tm2Wtd> PMID:22393392; Tor1a<tm4.2Wtd>/Tor1a<tm4.2Wtd> PMID:26370418; Tor1a<tm2Wtd>/Tor1a<tm4.2Wtd> PMID:26370418; 1 more
- Tpo: Tpo<em1(IMPC)H>/Tpo<em1(IMPC)H>
- Tpp1: Tpp1<tm1Plob>/Tpp1<tm1Plob> PMID:15483130; Tpp1<tm1Dgen>/Tpp1<tm1Dgen>; Tpp1<tm1Plob>/Tpp1<tm1Plob> PMID:18343701; 2 more
- Trak1: Trak1<hyrt>/Trak1<hyrt> PMID:16380713
- Trib2: Trib2<Tg(Thy1-Trh/APP*)2.1Ingm>/Trib2<Tg(Thy1-Trh/APP*)2.1Ingm> PMID:21900558
- Trim2: Trim2<Gt(IRESBetageo)11Pgr>/Trim2<Gt(IRESBetageo)11Pgr> PMID:18687884
- Trl: Trl/Trl<+>
- trm: trm/trm PMID:5431114
- Trms: Trms/Trms<+>
- Trpm7: Trpm7<tm1Agry>/Trpm7<+> PMID:21045827
- tsl: tsl/tsl
- Ttbk1: Ttbk1<em1(IMPC)J>/Ttbk1<em1(IMPC)J>
- tth: tth/tth; tth<2J>/tth<2J>
- Ttpa: Ttpa<tm1Hsz>/Ttpa<tm1Hsz> PMID:11752462
- Tubb4a: Tubb4a<em1Avan>/Tubb4a<em1Avan> PMID:32463361
- twit: twit/twit
- Twsg1: Twsg1<tm1Nosa>/Twsg1<tm1Nosa> PMID:12665593
- Ty (trembly): Ty/Y; Ty/Ty<+>
- Tyl: Tyl/Y; Tyl/Tyl<+>
- Ublcp1: Ublcp1<tm1b(KOMP)Wtsi>/Ublcp1<+>
- Uchl1: Uchl1<gad>/Uchl1<gad> PMID:3340629
- Ugt8a: Ugt8a<tm1Pop>/Ugt8a<tm1Pop> PMID:8706126; Ugt8a<tm1Wst>/Ugt8a<tm1Wst> PMID:8917582
- Unc5c: Unc5c<rcm>/Unc5c<rcm> PMID:9550145
- Usp14: Usp14<ax-J>/Usp14<ax-J> PMID:5855800
- Usp18: Usp18<tm1Dez>/Usp18<tm1Dez> PMID:12208842
- Usp31 (ubiquitin specific peptidase 31): Usp31<em1(IMPC)H>/Usp31<em1(IMPC)H>
- Vac14: Vac14<ingls>/Vac14<ingls> PMID:19037259
- Vapb: Vapb<tm1.2Ics>/Vapb<tm1.2Ics> PMID:23446633
- Vax2: Vax2<tm1Grl>/Vax2<tm1Grl> PMID:11830578
- vc: vc/vc
- Vdr: Vdr<em1(IMPC)Hmgu>/Vdr<em1(IMPC)Hmgu>
- Vgf: Vgf<em1(IMPC)H>/Vgf<em1(IMPC)H>
- Vps4a: Vps4a<tm1b(EUCOMM)Hmgu>/Vps4a<+>
- Vps54: Vps54<wr>/Vps54<wr> PMID:5709840
- Wasf1: Wasf1<Gt(VICTR37)1Kwak>/Wasf1<Gt(VICTR37)1Kwak> PMID:12716942
- Wdr45: Wdr45<em1Wrst>/Wdr45<em1Wrst> PMID:34043061; Wdr45<em1Wrst>/Y PMID:34043061
- Wdr81: Wdr81<nur5>/Wdr81<nur5> PMID:12955145
- Yju2: Yju2<tm1b(KOMP)Wtsi>/Yju2<+>
- Zfp106: Zfp106<tm1a(KOMP)Wtsi>/Zfp106<tm1a(KOMP)Wtsi> PMID:26604141
- Zfp24: Zfp24<hmcns>/Zfp24<hmcns> PMID:20080941; Zfp24<hmcns>/Zfp24<tm1.2Pop> PMID:20080941; Zfp24<tm1.2Pop>/Zfp24<tm1.2Pop> PMID:20080941; 1 more
- Zfp423: Zfp423<nur12>/Zfp423<nur12> PMID:12955145; Zfp423<nur12>/Zfp423<nur12> PMID:17151198
- Zfp60: Zfp60<tm1b(KOMP)Mbp>/Zfp60<tm1b(KOMP)Mbp>
- Zfpl1: Zfpl1<tm2b(EUCOMM)Wtsi>/Zfpl1<tm2b(EUCOMM)Wtsi>
- Zfyve26: Zfyve26<mpc264H>/Zfyve26<mpc264H> PMID:27534441
- Zmpste24: Zmpste24<tm1Otin>/Zmpste24<tm1Otin> PMID:11923874
